Pathway: Omeprazole Action Pathway
Species: Rattus norvegicus
Database: PathWhiz, Enrichment Map gene sets
Identifier: PW000316
Note: members projected from human orthologs

Genes (9):
- Atp4b (ATPase H+/K+ transporting subunit beta)
- Sstr4 (somatostatin receptor 4)
- Chrm3 (cholinergic receptor, muscarinic 3)
- Sst (somatostatin)
- Clic2 (CLIC family member 2)
- Gast (gastrin)
- Atp4a (ATPase H+/K+ transporting subunit alpha)
- Cckbr (cholecystokinin B receptor)
- Ca1 (carbonic anhydrase 1)
